GO term: UDP-glucose:glycoprotein glucosyltransferase activity
Species: Aspergillus nidulans FGSC A4
Database: Gene Ontology annotations
Description: Catalysis of the addition of UDP-glucose on to asparagine-linked (N-linked) oligosaccharides of the form Man7-9GlcNAc2 on incorrectly folded glycoproteins.
Identifier: GO:0003980
Synonyms: UGGT activity
Parent terms: is a UDP-glucosyltransferase activity
Aspect: molecular function
Evidence codes: IBA biological aspect of ancestor; IEA electronic annotation

Genes annotated directly (1):
- ANIA_04623 (putative UDP-glucose:glycoprotein glucosyltransferase): enables, IBA; IEA
